Mating projection
Homo sapiens, Enrichr library Jensen COMPARTMENTS

Set type: proteins located in a subcellular compartment
Resource: http://compartments.jensenlab.org/

Genes (64):
- PLD1 (phospholipase D1)
- DMXL1 (Dmx like 1)
- PIKFYVE (phosphoinositide kinase, FYVE-type zinc finger containing)
- CDC14A (cell division cycle 14A)
- POLR1C (RNA polymerase I and III subunit C)
- TENT4A (terminal nucleotidyltransferase 4A)
- KLHL2 (kelch like family member 2)
- UBL4A (ubiquitin like 4A)
- CDC42 (cell division cycle 42)
- CDC16 (cell division cycle 16)
- PPAN (peter pan homolog)
- CNOT1 (CCR4-NOT transcription complex subunit 1)
- RACK1 (receptor for activated C kinase 1)
- VPS54 (VPS54 subunit of GARP complex)
- NAA80 (N-alpha-acetyltransferase 80, NatH catalytic subunit)
- EXOC4 (exocyst complex component 4)
- RGS4 (regulator of G protein signaling 4)
- MCF2 (MCF.2 cell line derived transforming sequence)
- MID2 (midline 2)
- MAP2K2 (mitogen-activated protein kinase kinase 2)
- SUCLG2 (succinate-CoA ligase GDP-forming subunit beta)
- MLLT1 (MLLT1 super elongation complex subunit)
- UBE2D2 (ubiquitin conjugating enzyme E2 D2)
- EFS (embryonal Fyn-associated substrate)
- MYO5A (myosin VA)
- SEPTIN7 (septin 7)
- MLLT3 (MLLT3 super elongation complex subunit)
- CHAF1A (chromatin assembly factor 1 subunit A)
- FIG4 (FIG4 phosphoinositide 5-phosphatase)
- CDC34 (cell division cycle 34, ubiquitin conjugating enzyme)
- ARHGAP1 (Rho GTPase activating protein 1)
- PREB (prolactin regulatory element binding)
- CHRDL1 (chordin like 1)
- ANK1 (ankyrin 1)
- CIB1 (calcium and integrin binding 1)
- RNASE9 (ribonuclease A family member 9 (inactive))
- DYRK1A (dual specificity tyrosine phosphorylation regulated kinase 1A)
- SWI5 (SWI5 homologous recombination repair protein)
- EXOC1 (exocyst complex component 1)
- SFTPA2 (surfactant protein A2)
- VPS36 (vacuolar protein sorting 36 homolog)
- CDSN (corneodesmosin)
- FBXW7 (F-box and WD repeat domain containing 7)
- FMN1 (formin 1)
- STK24 (serine/threonine kinase 24)
- CLIP1 (CAP-Gly domain containing linker protein 1)
- CNOT2 (CCR4-NOT transcription complex subunit 2)
- TBATA (thymus, brain and testes associated)
- NMUR2 (neuromedin U receptor 2)
- MOB2 (MOB kinase activator 2)
- BIN1 (bridging integrator 1)
- FUS (FUS DNA/RNA binding protein)
- PAICS (phosphoribosylaminoimidazole carboxylase and phosphoribosylaminoimidazolesuccinocarboxamide synthase)
- SIRT1 (sirtuin 1)
- PYDC1 (pyrin domain containing 1)
- SACM1L (SAC1 like phosphatidylinositide phosphatase)
- ACE2 (angiotensin converting enzyme 2)
- SIRT2 (sirtuin 2)
- MAP2K1 (mitogen-activated protein kinase kinase 1)
- SUGCT (succinyl-CoA:glutarate-CoA transferase)
- SULT1E1 (sulfotransferase family 1E member 1)
- MCM10 (minichromosome maintenance 10 replication initiation factor)
- SNCAIP (synuclein alpha interacting protein)
- PAK1 (p21 (RAC1) activated kinase 1)
